microRNA set: GO0050699 ww domain binding
Species: Homo sapiens
Database: miEAA, miRWalk GO mature

microRNAs (45):
hsa-let-7b-5p hsa-miR-128-3p hsa-miR-124-3p hsa-miR-26b-5p hsa-miR-196a-5p hsa-miR-320a-3p hsa-miR-15b-5p hsa-miR-34a-5p hsa-miR-92a-3p hsa-miR-100-5p hsa-miR-142-3p hsa-miR-16-5p hsa-miR-484 hsa-miR-221-3p hsa-miR-125b-5p hsa-miR-760 hsa-miR-532-3p hsa-miR-605-5p hsa-miR-192-5p hsa-miR-183-5p hsa-miR-335-5p hsa-miR-193b-3p hsa-miR-324-3p hsa-miR-4284 hsa-miR-30a-5p
hsa-miR-27a-3p hsa-miR-31-5p hsa-miR-1914-5p hsa-miR-877-5p hsa-let-7c-5p hsa-miR-423-5p hsa-miR-21-5p hsa-miR-191-5p hsa-miR-215-5p hsa-miR-7-5p hsa-miR-93-3p hsa-miR-378a-3p hsa-miR-98-5p hsa-miR-1296-5p hsa-miR-188-5p hsa-miR-181a-5p hsa-miR-615-3p hsa-miR-455-3p hsa-miR-302a-3p hsa-miR-375-3p
